Organism: Rattus norvegicus
Source: Gene Ontology annotations
Aspect: cellular component
Evidence codes: IEA electronic annotation

Genes annotated directly (2):
- Lamc1 (laminin subunit gamma 1): part of, IEA
- Lamb2 (laminin subunit beta 2): part of, IEA

GO term: laminin-321 trimer
A laminin complex composed of alpha3, beta2 and gamma1 polypeptide chains.
Identifier: GO:0005612
Synonyms: laminin-7 complex; laminin-7A
Parent terms: is a laminin trimer
